monovalent inorganic cation homeostasis (GO:0055067)
Danio rerio, FishEnrichr library GO Biological Process 2018

Set type: genes annotated to a Gene Ontology biological process

Genes (19):
ca2, slc12a3, slc12a8, slc12a7b, ca15a, slc12a4, nr3c1, nherf1a, si:cabz01090193, slc12a10, zgc:153039, slc12a2, slc12a9, slc12a5b, slc12a7a, gcm2, si:cabz01102082, slc12a1, tfap2b
